Organism: Xenopus laevis
Source: Gene Ontology annotations
Aspect: biological process
Evidence codes: IEA electronic annotation; ISS sequence or structural similarity

Genes annotated directly (3):
- fen1.L (flap structure-specific endonuclease 1 L homeolog): acts upstream of or within, IEA
- fen1.S (flap structure-specific endonuclease 1 S homeolog): acts upstream of or within, IEA
- dna2.S (DNA replication helicase/nuclease 2 S homeolog): acts upstream of or within, ISS

GO term: DNA replication, removal of RNA primer
Removal of the Okazaki RNA primer from the lagging strand of replicating DNA, by a combination of the actions of DNA polymerase, DNA helicase and an endonuclease.
Identifier: GO:0043137
Synonyms: Okazaki initiator RNA removal
Parent terms: is a RNA catabolic process; part of DNA replication
